Organism: Caenorhabditis elegans
Source: Alliance of Genome Resources curated wild-type expression (part 5 of 18)
Further genes annotated only to more specific terms: 1231

Genes expressed here, continued:
- daf-18: (Nematoda Life Stage, in situ reporter) PMID:22916028; (Nematoda Life Stage, immunohistochemistry) PMID:19853560; 18 more
- zig-8: (adult Ce, in situ reporter) PMID:15338614; (larva Ce, in situ reporter) PMID:15338614; 1 more
- ife-1: (bean embryo Ce, RNA in situ) PMID:11641215; (L4 larva Ce, RNA in situ) PMID:11641215; 6 more
- cacn-1: (Nematoda Life Stage, in situ reporter) PMID:20188721; (L4 larva Ce, in situ reporter) PMID:20188721; 5 more
- unc-44: (Nematoda Life Stage, expression assay) PMID:28087624; (Nematoda Life Stage, immunohistochemistry) PMID:27015090; 3 more
- imb-2 (Importin N-terminal domain-containing protein): (adult Ce, expression assay) PMID:31767767; (Nematoda Life Stage, expression assay) PMID:31767767; 2 more
- bris-1: (adult Ce, in situ reporter) PMID:15338614; (larva Ce, in situ reporter) PMID:15338614; 1 more
- eif-2Bepsilon: (adult Ce, in situ reporter) PMID:15338614; (larva Ce, in situ reporter) PMID:15338614
- nhr-6 (Nuclear hormone receptor family member nhr-6): (L4 larva Ce, in situ reporter) PMID:14738886; (adult Ce, RT-PCR) PMID:14738886; 11 more
- sra-21: (larva Ce, in situ reporter) PMID:15338614; (adult Ce, in situ reporter) PMID:15338614
- ubc-12: (Nematoda Life Stage, in situ reporter) PMID:21408209
- pax-3: (Nematoda Life Stage, in situ reporter) PMID:22901814
- cyk-4: (Nematoda Life Stage, in situ reporter) PMID:23370148; (Nematoda Life Stage, in situ reporter) PMID:29989548; 8 more
- H08M01.1: (Nematoda Life Stage, in situ reporter) PMID:16049479
- T10F2.2: (adult Ce, in situ reporter) PMID:15338614; (larva Ce, in situ reporter) PMID:15338614
- F43B10.1: (adult Ce, in situ reporter) PMID:15338614; (larva Ce, in situ reporter) PMID:15338614
- lov-1: (adult male Ce, in situ reporter) PMID:10517638; (Nematoda Life Stage, in situ reporter) PMID:15563610; 4 more
- tag-10: (3-fold embryo Ce, in situ reporter) PMID:21740898
- grd-5: (L4 larva Ce, in situ reporter) PMID:17076889; (adult Ce, in situ reporter) PMID:17076889
- glc-4: (adult Ce, in situ reporter) PMID:15338614; (Nematoda Life Stage, in situ reporter) PMID:33428618; 1 more
- tbg-1: (L1 larva Ce, in situ reporter) PMID:17160625; (Nematoda Life Stage, in situ reporter) PMID:26586219; 16 more
- F59B2.12: (Nematoda Life Stage, in situ reporter) PMID:27732864; (L1 larva Ce, RNA in situ) PMID:7581456; 4 more
- skp-1 (mammalian SKIP (Ski interacting protein) homolog): (L4 larva Ce, RT-PCR) PMID:12084813; (L2 larva Ce, in situ reporter) PMID:12084813; 10 more
- ifb-1: (elongating embryo Ce, in situ reporter) PMID:14975728; (L3 larva Ce, in situ reporter) PMID:14529618; 18 more
- ttll-11: (Nematoda Life Stage, in situ reporter) PMID:29129530
- cpz-1: (L3 larva Ce, RT-PCR) PMID:16857685; (adult Ce, expression assay) PMID:14630920; 21 more
- nhr-76: (Nematoda Life Stage, in situ reporter) PMID:22901814
- srt-8 (Serpentine Receptor, class T): (larva Ce, in situ reporter) PMID:15338614
- C35E7.4: (L2 larva Ce, in situ reporter) PMID:16458514; (adult Ce, in situ reporter) PMID:16458514; 2 more
- str-115: (larva Ce, in situ reporter) PMID:15338614; (adult Ce, in situ reporter) PMID:15338614
- grl-9: (L4 larva Ce, in situ reporter) PMID:17076889; (L2 larva Ce, in situ reporter) PMID:17076889; 3 more
- duxl-1: (L4 larva Ce, in situ reporter) PMID:17244357; (fully-elongated embryo Ce, in situ reporter) PMID:17244357; 8 more
- W09C5.1: (Nematoda Life Stage, in situ reporter) PMID:21611156; (adult Ce, in situ reporter) PMID:21611156; 3 more
- djr-1.2: (dauer larva Ce, in situ reporter) PMID:23624124; (Nematoda Life Stage, in situ reporter) PMID:22523093; 4 more
- rpn-5: (larva Ce, in situ reporter) PMID:15338614; (adult Ce, in situ reporter) PMID:15338614
- str-1: (Nematoda Life Stage, in situ reporter) PMID:18477458; (Nematoda Life Stage, in situ reporter) PMID:24646679
- rbm-26: (embryo Ce, in situ reporter) PMID:17244357; (L1 larva Ce, in situ reporter) PMID:17244357; 7 more
- pdi-1: (postembryonic Ce, in situ reporter) PMID:9407005
- npp-13: (Nematoda Life Stage, immunohistochemistry) PMID:38774216
- dgk-1: (adult Ce, in situ reporter) PMID:15338614; (all stages Ce, in situ reporter) PMID:10677040; 2 more
- mrp-6: (adult Ce, in situ reporter) PMID:15338614; (larva Ce, in situ reporter) PMID:15338614
- R05G6.1: (larva Ce, in situ reporter) PMID:15338614; (adult Ce, in situ reporter) PMID:15338614
- cpr-6: (embryo Ce, RT-PCR) PMID:8561899; (L3 larva Ce, RT-PCR) PMID:8561899; 4 more
- C33D9.6 (Protein CASP): (adult Ce, in situ reporter) PMID:23530068; (embryo Ce, in situ reporter) PMID:23530068; 2 more
- cat-1: (Nematoda Life Stage, immunohistochemistry) PMID:9870940
- hsp-1: (embryo Ce, RNA in situ) PMID:7607073; (larva Ce, in situ reporter) PMID:15338614; 1 more
- pgp-6: (larva Ce, in situ reporter) PMID:15338614; (L4 larva Ce, in situ reporter) PMID:15522294; 5 more
- gpa-12: (L3 larva Ce, in situ reporter) PMID:14657363; (embryo Ce, in situ reporter) PMID:14657363; 5 more
- mec-5: (Nematoda Life Stage, immunohistochemistry) PMID:18094248; (postembryonic Ce, in situ reporter) PMID:8562083; 3 more
- sol-2: (Nematoda Life Stage, in situ reporter) PMID:22958824
- fdps-1: (adult Ce, RNA in situ) PMID:16854972
- slc-17.1: (Nematoda Life Stage, in situ reporter) PMID:21611156
- prp-40: (Nematoda Life Stage, expression assay) PMID:34348142; (Nematoda Life Stage, in situ reporter) PMID:21611156
- C17H11.6: (adult Ce, in situ reporter) PMID:15338614; (larva Ce, in situ reporter) PMID:15338614
- pat-2: (adult Ce, in situ reporter) PMID:15338614; (Nematoda Life Stage, in situ reporter) PMID:22615577; 2 more
- vps-22: (Nematoda Life Stage, immunohistochemistry) PMID:26906413
- set-13: (fully-elongated embryo Ce, in situ reporter) PMID:36125117; (enclosing embryo Ce, in situ reporter) PMID:36125117; 4 more
- unc-93 (Putative potassium channel regulatory protein unc-93): (Nematoda Life Stage, immunohistochemistry) PMID:14534247; (Nematoda Life Stage, in situ reporter) PMID:14534247
- orc-2: (Nematoda Life Stage, immunohistochemistry) PMID:22249291
- nhr-40: (1.5-fold embryo Ce, in situ reporter) PMID:16920335; (3-fold embryo Ce, in situ reporter) PMID:16920335; 7 more
- cof-2: (L4 larva Ce, western) PMID:15641163; (L2 larva Ce, western) PMID:15641163; 4 more
- his-71: (L1 larva Ce, in situ reporter) PMID:16846252; (L2 larva Ce, in situ reporter) PMID:16846252; 7 more
- nekl-3: (adult Ce, in situ reporter) PMID:15338614; (Nematoda Life Stage, expression assay) PMID:27799278; 1 more
- syp-6: (Nematoda Life Stage, expression assay) PMID:32211900; (Nematoda Life Stage, expression assay) PMID:32211899; 1 more
- eat-3 (Dynamin-like GTPase OPA1, mitochondrial): (Nematoda Life Stage, in situ reporter) PMID:24385935
- T24H10.1: (larva Ce, in situ reporter) PMID:15338614; (adult Ce, in situ reporter) PMID:15338614
- ipp-5: (adult Ce, in situ reporter) PMID:12006659
- hizr-1: (Nematoda Life Stage, in situ reporter) PMID:28095401
- abts-1: (adult Ce, in situ reporter) PMID:15338614; (larva Ce, in situ reporter) PMID:15338614
- Y45G12C.10: (larva Ce, in situ reporter) PMID:15338614; (adult Ce, in situ reporter) PMID:15338614
- emb-27: (Nematoda Life Stage, in situ reporter) PMID:24321454
- sart-3: (Nematoda Life Stage, in situ reporter) PMID:25753661; (all stages Ce, western) PMID:25753661
- msp-41: (Nematoda Life Stage, immunohistochemistry) PMID:15975936
- mir-243: (L4 larva Ce, RT-PCR) PMID:23599497; (L3 larva Ce, RT-PCR) PMID:23599497; 17 more
- nhr-112: (larva Ce, in situ reporter) PMID:15338614; (adult Ce, in situ reporter) PMID:15338614
- acl-5: (adult Ce, in situ reporter) PMID:15338614; (larva Ce, in situ reporter) PMID:15338614; 1 more
- nmad-1: (larva Ce, in situ reporter) PMID:15338614; (adult Ce, in situ reporter) PMID:15338614
- vbh-1: (Nematoda Life Stage, immunohistochemistry) PMID:17868112; (Nematoda Life Stage, immunohistochemistry) PMID:22674898; 8 more
- cts-1: (adult Ce, in situ reporter) PMID:15338614; (larva Ce, in situ reporter) PMID:15338614
- pdhb-1: (larva Ce, in situ reporter) PMID:15338614; (adult Ce, in situ reporter) PMID:15338614
- snt-4: (adult Ce, in situ reporter) PMID:15338614; (larva Ce, in situ reporter) PMID:15338614
- attf-6: (L4 larva Ce, in situ reporter) PMID:17244357; (adult Ce, in situ reporter) PMID:17244357; 4 more
- xpo-7: (L2 larva Ce, in situ reporter) PMID:17244357; (L1 larva Ce, in situ reporter) PMID:17244357; 4 more
- H05L14.2: (adult Ce, RNA in situ) PMID:16854972
- glrx-10: (larva Ce, in situ reporter) PMID:15338614; (adult Ce, in situ reporter) PMID:15338614
- fmo-2: (Nematoda Life Stage, in situ reporter) PMID:20430011
- cdc-25.3: (Nematoda Life Stage, expression assay) PMID:28576864; (Nematoda Life Stage, expression assay) PMID:35713287; 1 more
- meg-3 (uncharacterized protein): (proliferating embryo Ce, immunohistochemistry) PMID:25535836; (adult Ce, in situ reporter) PMID:11997343; 8 more
- atp-3: (adult Ce, in situ reporter) PMID:15338614; (larva Ce, in situ reporter) PMID:15338614
- snr-7: (adult Ce, immunohistochemistry) PMID:12225665; (embryo Ce, immunohistochemistry) PMID:12225665; 1 more
- sdz-1: (blastula embryo Ce, in situ reporter) PMID:15581881
- F54D8.6: (larva Ce, in situ reporter) PMID:15338614; (adult Ce, in situ reporter) PMID:15338614
- zhp-3 (Zip homologous protein 3): (Nematoda Life Stage, immunohistochemistry) PMID:18949042; (Nematoda Life Stage, in situ reporter) PMID:15340062
- brc-1: (embryo Ce, expression assay) PMID:30383767; (Nematoda Life Stage, expression assay) PMID:30383767
- ldb-1: (late cleavage stage embryo Ce, in situ reporter) PMID:10993673; (elongating embryo Ce, in situ reporter) PMID:10993673; 7 more
- clhm-1: (Nematoda Life Stage, in situ reporter) PMID:23884934
- C17E7.9: (embryo Ce, RNA in situ) PMID:16854972
- rdl-1: (Nematoda Life Stage, in situ reporter) PMID:29282322
- sqv-2: (Nematoda Life Stage, immunohistochemistry) PMID:15987734; (Nematoda Life Stage, in situ reporter) PMID:15987734; 1 more
- dpy-14: (elongating embryo Ce, in situ reporter) PMID:16496175; (adult Ce, in situ reporter) PMID:15338614; 3 more
- vha-20: (all stages Ce, RT-PCR) PMID:26667573; (Nematoda Life Stage, in situ reporter) PMID:26667573
- gcy-12: (Nematoda Life Stage, in situ reporter) PMID:26434723; (postembryonic Ce, in situ reporter) PMID:9096403
- tin-9.2: (Nematoda Life Stage, in situ reporter) PMID:15485840
- toc-1: (adult Ce, in situ reporter) PMID:15338614; (larva Ce, in situ reporter) PMID:15338614
- gst-38: (larva Ce, in situ reporter) PMID:15338614; (adult Ce, in situ reporter) PMID:15338614
- spr-4: (adult Ce, in situ reporter) PMID:24670762
- alg-5: (Nematoda Life Stage, in situ reporter) PMID:28645154; (L2 larva Ce, western) PMID:28645154; 5 more
- daf-28: (Nematoda Life Stage, in situ reporter) PMID:23843615; (L3 larva Ce, in situ reporter) PMID:12654727; 7 more
- kgb-1: (Nematoda Life Stage, immunohistochemistry) PMID:17699606; (Nematoda Life Stage, in situ reporter) PMID:30401765; 1 more
- srx-105 (7TM GPCR serpentine receptor class x (Srx) domain-containing protein): (adult Ce, in situ reporter) PMID:15338614; (larva Ce, in situ reporter) PMID:15338614
- aakg-3: (fully-elongated embryo Ce, in situ reporter) PMID:17848203; (L4 larva Ce, in situ reporter) PMID:17848203; 5 more
- W09B7.1: (Nematoda Life Stage, in situ reporter) PMID:20430011
- fpn-1.2: (larva Ce, in situ reporter) PMID:15338614; (adult Ce, in situ reporter) PMID:15338614
- nas-11: (larva Ce, in situ reporter) PMID:15338614; (adult Ce, in situ reporter) PMID:15338614
- pssy-1: (adult Ce, in situ reporter) PMID:15338614; (larva Ce, in situ reporter) PMID:15338614
- inx-3: (L3 larva Ce, immunohistochemistry) PMID:12064609; (L3 larva Ce, immunohistochemistry) PMID:12679112; 18 more
- shk-1: (Nematoda Life Stage, in situ reporter) PMID:21611156
- srw-108: (larva Ce, in situ reporter) PMID:15338614; (adult Ce, in situ reporter) PMID:15338614
- frl-1: (larva Ce, in situ reporter) PMID:15338614; (adult Ce, in situ reporter) PMID:15338614
- ptr-19 (SSD domain-containing protein): (adult Ce, in situ reporter) PMID:15338614; (larva Ce, in situ reporter) PMID:15338614
- pgp-7: (larva Ce, in situ reporter) PMID:15338614
- dsh-2: (Nematoda Life Stage, immunohistochemistry) PMID:19298786; (Nematoda Life Stage, immunohistochemistry) PMID:15990090; 11 more
- cho-1: (Nematoda Life Stage, in situ reporter) PMID:16763028; (Nematoda Life Stage, in situ reporter) PMID:17603106; 6 more
- cdr-6: (adult Ce, in situ reporter) PMID:15338614; (larva Ce, in situ reporter) PMID:15338614
- dpy-17: (embryo Ce, in situ reporter) PMID:29604168
- F01F1.15: (larva Ce, in situ reporter) PMID:15338614; (adult Ce, in situ reporter) PMID:15338614
- ufd-2: (Nematoda Life Stage, in situ reporter) PMID:15294159; (L1 larva Ce, in situ reporter) PMID:15294159; 5 more
- C29F5.1: (L1 larva Ce, in situ reporter) PMID:19543383; (L3 larva Ce, in situ reporter) PMID:19543383; 6 more
- haf-9 (ABC-type antigen peptide transporter): (Nematoda Life Stage, in situ reporter) PMID:19403699; (larva Ce, in situ reporter) PMID:15338614; 2 more
- T28D6.4: (larva Ce, in situ reporter) PMID:15338614; (adult Ce, in situ reporter) PMID:15338614
- F29A7.6: (adult Ce, in situ reporter) PMID:17244357; (L1 larva Ce, in situ reporter) PMID:17244357; 4 more
- ntfc-1: (larva Ce, in situ reporter) PMID:15338614; (adult Ce, in situ reporter) PMID:15338614
- vha-3: (all stages Ce, northern) PMID:9712884; (Nematoda Life Stage, in situ reporter) PMID:29027899
- eif-3.K: (larva Ce, immunohistochemistry) PMID:22590572; (embryo Ce, immunohistochemistry) PMID:22590572; 2 more
- M04F3.5: (Nematoda Life Stage, in situ reporter) PMID:22901814
- nud-1: (Nematoda Life Stage, in situ reporter) PMID:11685578; (L1 larva Ce, in situ reporter) PMID:11685578; 4 more
- let-92: (larva Ce, in situ reporter) PMID:15338614; (adult Ce, in situ reporter) PMID:15338614
- gcy-6: (postembryonic Ce, in situ reporter) PMID:9096403
- lect-2: (Nematoda Life Stage, expression assay) PMID:27451901
- mir-271: (L4 larva Ce, RT-PCR) PMID:23599497; (L2 larva Ce, RT-PCR) PMID:23599497; 4 more
- lin-5: (Nematoda Life Stage, immunohistochemistry) PMID:10629219; (Nematoda Life Stage, immunohistochemistry) PMID:19219036; 5 more
- nhr-207 (Nuclear receptor): (embryo Ce, RT-PCR) PMID:20460175; (L1 larva Ce, RT-PCR) PMID:20460175; 19 more
- pigv-1 (GPI mannosyltransferase pigv-1): (Nematoda Life Stage, in situ reporter) PMID:25807459
- Y43F8B.2: (Nematoda Life Stage, in situ reporter) PMID:21611156
- faah-1: (Nematoda Life Stage, expression assay); (L4 larva Ce, expression assay)
- egl-8 (1-phosphatidylinositol 4,5-bisphosphate phosphodiesterase;1-phosphatidylinositol 4,5-bisphosphate phosphodiesterase beta egl-8;Phosphoinositide phospholipase C): (Nematoda Life Stage, immunohistochemistry) PMID:10571227
- clsp-1: (Nematoda Life Stage, in situ reporter) PMID:19528325
- chil-10: (adult Ce, in situ reporter) PMID:15338614; (larva Ce, in situ reporter) PMID:15338614
- C37C3.2: (larva Ce, in situ reporter) PMID:15338614; (adult Ce, in situ reporter) PMID:15338614
- soc-2: (adult Ce, in situ reporter) PMID:15338614; (larva Ce, in situ reporter) PMID:15338614
- fbxc-20: (larva Ce, in situ reporter) PMID:15338614; (adult Ce, in situ reporter) PMID:15338614
- orc-1: (Nematoda Life Stage, expression assay) PMID:28576864
- mir-245: (L3 larva Ce, in situ reporter) PMID:18981266; (adult Ce, in situ reporter) PMID:18981266; 12 more
- wts-1: (L2 larva Ce, in situ reporter) PMID:19605499; (L3 larva Ce, in situ reporter) PMID:19605499; 9 more
- lev-9: (Nematoda Life Stage, in situ reporter) PMID:19794415; (adult Ce, in situ reporter) PMID:15338614; 1 more
- cdk-8: (gastrulating embryo Ce, in situ reporter) PMID:23458898; (adult Ce, in situ reporter) PMID:23458898; 4 more
- ing-3: (elongating embryo Ce, in situ reporter) PMID:19015549; (L1 larva Ce, in situ reporter) PMID:19015549; 12 more
- sth-1: (Nematoda Life Stage, in situ reporter) PMID:15808856; (L4 larva Ce, in situ reporter) PMID:15808856; 1 more
- zip-3: (Nematoda Life Stage, in situ reporter) PMID:30850535
- hasp-1: (Nematoda Life Stage, in situ reporter) PMID:18629017
- spl-1: (L4 larva Ce, in situ reporter) PMID:12682045; (L2 larva Ce, in situ reporter) PMID:12682045; 3 more
- str-3: (dauer larva Ce, in situ reporter) PMID:11572964; (L4 larva Ce, in situ reporter) PMID:11572964; 4 more
- ulp-4: (Nematoda Life Stage, in situ reporter) PMID:25187565
- klf-3: (Nematoda Life Stage, in situ reporter) PMID:22901814; (Nematoda Life Stage, in situ reporter) PMID:23586691; 28 more
- tlp-1 (Zinc finger protein tlp-1): (embryo Ce, in situ reporter) PMID:17244357; (L4 larva Ce, in situ reporter) PMID:11880358; 15 more
- sdz-33: (blastula embryo Ce, in situ reporter) PMID:15581881
- gnrr-1: (Nematoda Life Stage, immunohistochemistry) PMID:17134503; (L3 larva Ce, in situ reporter) PMID:19543383; 6 more
- snb-1: (adult Ce, in situ reporter) PMID:15338614; (Nematoda Life Stage, in situ reporter) PMID:16844789; 8 more
- sfrp-1: (Nematoda Life Stage, in situ reporter) PMID:21611156
- ubc-14: (larva Ce, in situ reporter) PMID:15338614
- sma-5: (Nematoda Life Stage, in situ reporter) PMID:27733627; (L3 larva Ce, in situ reporter) PMID:15944183; 5 more
- gakh-1: (Nematoda Life Stage, in situ reporter) PMID:16049479
- clec-91: (adult Ce, RNA in situ) PMID:16854972
- F55G1.6 (RING-CH-type domain-containing protein): (fully-elongated embryo Ce, in situ reporter) PMID:11997343; (L1 larva Ce, in situ reporter) PMID:11997343; 2 more
- srg-37: (L1 larva Ce, in situ reporter) PMID:21849976
- pot-2: (Nematoda Life Stage, expression assay) PMID:18329362
- odc-1: (fully-elongated embryo Ce, in situ reporter) PMID:15449707; (all stages Ce, expression assay) PMID:7498733; 8 more
- zyg-1: (Nematoda Life Stage, immunohistochemistry) PMID:11371350
- F09E10.6: (adult Ce, in situ reporter) PMID:15338614; (larva Ce, in situ reporter) PMID:15338614
- mes-2: (all stages Ce, immunohistochemistry) PMID:9609829; (all stages Ce, northern) PMID:9609829; 1 more
- F46F11.1: (Nematoda Life Stage, in situ reporter) PMID:21611156
- his-64: (larva Ce, in situ reporter) PMID:15338614
- mrp-7: (adult Ce, in situ reporter) PMID:15338614; (larva Ce, in situ reporter) PMID:15338614
- nex-1: (L1 larva Ce, RT-PCR) PMID:17169974; (Nematoda Life Stage, in situ reporter) PMID:10341209; 6 more
- acds-10: (adult Ce, in situ reporter) PMID:15338614; (larva Ce, in situ reporter) PMID:15338614
- gsnl-1: (larva Ce, in situ reporter) PMID:15338614; (Nematoda Life Stage, in situ reporter) PMID:16049479; 2 more
- blos-2: (adult Ce, in situ reporter) PMID:15338614; (larva Ce, in situ reporter) PMID:15338614
- fozi-1: (L1 larva Ce, immunohistochemistry) PMID:17138663; (L4 larva Ce, immunohistochemistry) PMID:17138663; 10 more
- pph-4.1: (Nematoda Life Stage, immunohistochemistry) PMID:11896188
- endu-2 (EndoU domain-containing protein): (Nematoda Life Stage, expression assay) PMID:33627668; (Nematoda Life Stage, in situ reporter) PMID:30104389
- sra-10: (larva Ce, in situ reporter) PMID:15338614; (adult Ce, in situ reporter) PMID:7585938; 1 more
- pah-1: (postembryonic Ce, immunohistochemistry) PMID:10928216; (Nematoda Life Stage, immunohistochemistry) PMID:10928216; 1 more
- seb-3: (Nematoda Life Stage, in situ reporter) PMID:22853648
- ani-1: (Nematoda Life Stage, in situ reporter) PMID:25843030; (Nematoda Life Stage, immunohistochemistry) PMID:24016757; 5 more
- pole-3: (L4 larva Ce, in situ reporter) PMID:17244357; (adult Ce, in situ reporter) PMID:15338614; 7 more
- gsp-1 (Serine/threonine-protein phosphatase PP1-alpha): (Nematoda Life Stage, in situ reporter) PMID:33883277; (larva Ce, in situ reporter) PMID:15338614; 2 more
- F01G4.6: (larva Ce, in situ reporter) PMID:15338614; (adult Ce, in situ reporter) PMID:15338614
- bath-44: (adult Ce, in situ reporter) PMID:11997343; (L4 larva Ce, in situ reporter) PMID:11997343; 4 more
- rrp-8: (Nematoda Life Stage, in situ reporter) PMID:30224484
- lmbr-1 (LIMR family protein R05D3.2): (larva Ce, in situ reporter) PMID:15338614; (adult Ce, in situ reporter) PMID:15338614
- rbm-28: (larva Ce, in situ reporter) PMID:15338614; (adult Ce, in situ reporter) PMID:15338614
- ubc-3: (adult Ce, in situ reporter) PMID:15338614; (larva Ce, in situ reporter) PMID:15338614
- tim-1: (Nematoda Life Stage, immunohistochemistry) PMID:12827206
- pax-1: (embryo Ce, in situ reporter) PMID:20714352; (Nematoda Life Stage, in situ reporter) PMID:22901814
- coel-1: (embryo Ce, in situ reporter) PMID:24098140; (adult Ce, in situ reporter) PMID:24098140; 1 more
- R07B1.9: (L1 larva Ce, in situ reporter) PMID:15492775; (L3 larva Ce, in situ reporter) PMID:15492775; 5 more
- epg-5: (Nematoda Life Stage, in situ reporter) PMID:20550938
- F15G9.1: (Nematoda Life Stage, in situ reporter) PMID:21611156; (larva Ce, in situ reporter) PMID:21611156
- nrf-5: (Nematoda Life Stage, in situ reporter) PMID:16118202; (Nematoda Life Stage, in situ reporter) PMID:22727700
- gcy-27: (Nematoda Life Stage, in situ reporter) PMID:33378642
- klp-17: (Nematoda Life Stage, RNA in situ) PMID:10722848; (Nematoda Life Stage, RNA in situ) PMID:10631116; 2 more
- dsc-4 (Microsomal triglyceride transfer protein homolog): (adult Ce, in situ reporter) PMID:14657502; (L2 larva Ce, in situ reporter) PMID:14657502; 5 more
- iff-1: (L3 larva Ce, northern) PMID:15003625; (L4 larva Ce, northern) PMID:15003625; 1 more
- vps-50: (Nematoda Life Stage, in situ reporter) PMID:29959203; (Nematoda Life Stage, immunohistochemistry) PMID:26948874
- nhr-181: (L1 larva Ce, in situ reporter) PMID:17244357; (L2 larva Ce, in situ reporter) PMID:17244357; 4 more
- rpl-24: (larva Ce, in situ reporter) PMID:15338614; (adult Ce, in situ reporter) PMID:15338614
- let-721: (embryo Ce, in situ reporter) PMID:19774399; (adult Ce, in situ reporter) PMID:15338614; 8 more
- Y55D9A.2: (larva Ce, in situ reporter) PMID:15338614; (adult Ce, in situ reporter) PMID:15338614
- mir-52: (L4 larva Ce, northern) PMID:11679671; (L4 larva Ce, northern) PMID:11679672; 21 more
- mlt-10: (embryo Ce, in situ reporter) PMID:16122351; (L4 larva Ce, in situ reporter) PMID:16122351; 4 more
- skn-1: (embryo Ce, RNA in situ) PMID:7607073; (blastula embryo Ce, immunohistochemistry) PMID:8348611; 15 more
- soc-1: (L2 larva Ce, in situ reporter) PMID:11689700; (L4 larva Ce, in situ reporter) PMID:11689700; 2 more
- let-413: (Nematoda Life Stage, in situ reporter) PMID:19109941; (Nematoda Life Stage, immunohistochemistry) PMID:10878806; 2 more
- sacm-1L: (Nematoda Life Stage, in situ reporter) PMID:29563216; (Nematoda Life Stage, in situ reporter) PMID:31775035
- mog-1 (putative pre-mRNA-splicing factor ATP-dependent RNA helicase mog-1): (embryo Ce, northern) PMID:10022905; (Nematoda Life Stage, in situ reporter) PMID:10022905; 3 more
- ketn-1: (Nematoda Life Stage, immunohistochemistry) PMID:16453162; (Nematoda Life Stage, immunohistochemistry) PMID:16597697; 5 more
- F22B8.7: (Nematoda Life Stage, in situ reporter) PMID:19528325
- atg-3: (adult Ce, in situ reporter) PMID:15338614; (larva Ce, in situ reporter) PMID:15338614
- mex-1: (adult Ce, RNA in situ) PMID:16854972; (adult Ce, RNA in situ) PMID:9043088; 6 more
- depd-5: (adult Ce, in situ reporter) PMID:15338614; (larva Ce, in situ reporter) PMID:15338614
- Y53C12B.1: (adult Ce, in situ reporter) PMID:15338614; (larva Ce, in situ reporter) PMID:15338614
- npr-13: (larva Ce, in situ reporter) PMID:15338614; (adult Ce, in situ reporter) PMID:15338614
- srt-29: (adult Ce, in situ reporter) PMID:15338614; (larva Ce, in situ reporter) PMID:15338614
- atg-16.2: (Nematoda Life Stage, in situ reporter) PMID:24185444
- dop-2: (L3 larva Ce, in situ reporter) PMID:14568548; (L2 larva Ce, in situ reporter) PMID:14568548; 4 more
- F27D4.4: (adult Ce, in situ reporter) PMID:17244357; (L1 larva Ce, in situ reporter) PMID:17244357; 4 more
- klp-20: (Nematoda Life Stage, expression assay) PMID:28479320; (adult Ce, in situ reporter) PMID:15338614; 1 more
- grl-26: (Nematoda Life Stage, expression assay) PMID:38924277
- hsr-9: (Nematoda Life Stage, immunohistochemistry) PMID:23667696
- inos-1: (adult Ce, RNA in situ) PMID:16854972
- ceh-63: (3-fold embryo Ce, in situ reporter) PMID:22207033; (1.5-fold embryo Ce, in situ reporter) PMID:22207033; 13 more
- mes-4: (Nematoda Life Stage, immunohistochemistry) PMID:12077420; (L3 larva Ce, immunohistochemistry) PMID:12077420; 7 more
- eef-2: (L3 larva Ce, RNA in situ) PMID:16854972; (L2 larva Ce, RNA in situ) PMID:16854972; 5 more
- mdh-2: (adult Ce, in situ reporter) PMID:21611156; (adult Ce, in situ reporter) PMID:15338614; 4 more
- cdh-4: (L4 larva Ce, in situ reporter) PMID:18328472; (L2 larva Ce, in situ reporter) PMID:18328472; 9 more
- smo-1: (fully-elongated embryo Ce, in situ reporter) PMID:15466489; (L4 larva Ce, in situ reporter) PMID:15466489; 11 more
- gpla-1 (Bursicon): (L2 larva Ce, immunohistochemistry) PMID:19735483; (L4 larva Ce, immunohistochemistry) PMID:19735483; 3 more
- ida-1 (Receptor-type tyrosine-protein phosphatase-like ida-1): (3-fold embryo Ce, in situ reporter) PMID:11206415; (adult Ce, in situ reporter) PMID:11086294; 18 more
- bltp-3B: (adult Ce, in situ reporter) PMID:15338614; (larva Ce, in situ reporter) PMID:15338614
- sem-2: (embryo Ce, in situ reporter) PMID:21307099; (larva Ce, in situ reporter) PMID:21307099; 1 more
- snf-10: (Nematoda Life Stage, in situ reporter) PMID:24929237
- C33A12.3: (embryo Ce, in situ reporter) PMID:17244357; (larva Ce, in situ reporter) PMID:15338614; 6 more
- srh-281: (adult Ce, in situ reporter) PMID:15338614; (larva Ce, in situ reporter) PMID:15338614
- rdy-2: (L1 larva Ce, in situ reporter) PMID:17179093; (embryo Ce, in situ reporter) PMID:17179093; 2 more
- F37B4.10: (Nematoda Life Stage, in situ reporter) PMID:22901814
- chkr-2: (adult Ce, northern) PMID:11158318; (L4 larva Ce, northern) PMID:11158318; 1 more
- eor-2: (L1 larva Ce, in situ reporter) PMID:15355793; (adult Ce, in situ reporter) PMID:15355793; 7 more
- Y9C2UA.1: (Nematoda Life Stage, in situ reporter) PMID:21611156
- sru-19: (adult Ce, in situ reporter) PMID:15338614; (larva Ce, in situ reporter) PMID:15338614
- R10E4.9: (Nematoda Life Stage, in situ reporter) PMID:21611156
- pde-1: (adult Ce, in situ reporter) PMID:15338614; (larva Ce, in situ reporter) PMID:15338614; 1 more
- ech-5: (larva Ce, in situ reporter) PMID:15338614; (adult Ce, in situ reporter) PMID:15338614
- D2063.1: (Nematoda Life Stage, in situ reporter) PMID:21611156
- egl-30: (Nematoda Life Stage, in situ reporter) PMID:16049479; (Nematoda Life Stage, in situ reporter) PMID:14704167; 13 more
- R10F2.5: (adult Ce, in situ reporter) PMID:15338614; (larva Ce, in situ reporter) PMID:15338614
- mys-2: (adult Ce, RNA in situ) PMID:16854972
- cyn-5: (L3 larva Ce, RT-PCR) PMID:12215411; (embryo Ce, RT-PCR) PMID:12215411; 12 more
- hrg-10: (Nematoda Life Stage, in situ reporter) PMID:36261532
- ZK637.6: (L4 larva Ce, in situ reporter) PMID:23485825; (adult Ce, in situ reporter) PMID:23485825; 2 more
- lin-29: (L2 larva Ce, immunohistochemistry) PMID:8756296; (L1 larva Ce, immunohistochemistry) PMID:8756296; 19 more
- slc-17.2: (larva Ce, in situ reporter) PMID:15338614; (adult Ce, in situ reporter) PMID:15338614
- fkb-1: (adult Ce, RT-PCR) PMID:22683625; (L4 larva Ce, RT-PCR) PMID:22683625; 2 more
- T03F6.3: (larva Ce, in situ reporter) PMID:15338614; (adult Ce, in situ reporter) PMID:15338614
- F42H10.3: (Nematoda Life Stage, in situ reporter) PMID:21611156
- clec-161: (adult Ce, RNA in situ) PMID:15987632
- lurp-1: (adult Ce, in situ reporter) PMID:15338614; (larva Ce, in situ reporter) PMID:15338614
- nstp-10: (larva Ce, in situ reporter) PMID:15338614
- sra-9: (adult Ce, in situ reporter) PMID:7585938
- sas-4: (Nematoda Life Stage, immunohistochemistry) PMID:16954347; (Nematoda Life Stage, immunohistochemistry) PMID:12636923; 7 more
- nhr-8: (all stages Ce, in situ reporter) PMID:11516648; (Nematoda Life Stage, in situ reporter) PMID:23931753
- F32A11.5: (L3 larva Ce, in situ reporter) PMID:11997343; (L4 larva Ce, in situ reporter) PMID:11997343; 1 more
- sre-47: (adult Ce, in situ reporter) PMID:15338614
- chdh-1: (adult Ce, RNA in situ) PMID:16854972
- lea-1: (adult Ce, RNA in situ) PMID:16854972; (L3 larva Ce, RNA in situ) PMID:16854972; 4 more
- D2030.3: (Nematoda Life Stage, in situ reporter) PMID:21611156
- arx-7 (Actin-related protein 2/3 complex subunit 5): (embryo Ce, immunohistochemistry) PMID:12640035; (Nematoda Life Stage, immunohistochemistry) PMID:12640035
- vps-13A: (L3 larva Ce, in situ reporter) PMID:11997343; (L4 larva Ce, in situ reporter) PMID:11997343; 4 more
- dpy-5: (L1 larva Ce, in situ reporter) PMID:16649143; (adult Ce, in situ reporter) PMID:16649143; 3 more
- anmt-2: (3-fold embryo Ce, in situ reporter) PMID:11997343; (L4 larva Ce, in situ reporter) PMID:11997343; 4 more
- Y105E8A.1: (adult Ce, in situ reporter) PMID:15338614; (larva Ce, in situ reporter) PMID:15338614
- spk-1: (L2 larva Ce, in situ reporter) PMID:11997343; (L4 larva Ce, in situ reporter) PMID:11997343; 6 more
- dmd-7: (L2 larva Ce, in situ reporter) PMID:17244357; (fully-elongated embryo Ce, in situ reporter) PMID:17244357; 5 more
- smu-1: (all stages Ce, in situ reporter) PMID:11438655; (Nematoda Life Stage, in situ reporter) PMID:11438655
- sptf-1: (Nematoda Life Stage, in situ reporter) PMID:22901814
- M03E7.1 (Major sperm protein): (larva Ce, in situ reporter) PMID:15338614; (adult Ce, in situ reporter) PMID:15338614

Structure: C. elegans anatomical entity
An anatomical entity of the nematode Caenorhabditis elegans.
Identifier: WBbt:0000100
Child terms with annotated genes: Cell (4923); Functional system (5725); Anatomy (5205); Nucleus (8)
